GO0046870 cadmium ion binding
Homo sapiens, miEAA, miRWalk GO mature

microRNAs (14):
- hsa-let-7d-5p
- hsa-miR-122-5p
- hsa-miR-155-5p
- hsa-miR-16-5p
- hsa-miR-192-5p
- hsa-miR-215-5p
- hsa-miR-218-5p
- hsa-miR-24-3p
- hsa-miR-26b-5p
- hsa-miR-335-5p
- hsa-miR-374b-5p
- hsa-miR-423-3p
- hsa-miR-484
- hsa-miR-503-5p
